# Dmbx1 (diencephalon/mesencephalon homeobox 1)

Organism: Mus musculus
Source: RegNetwork

Targets (1):
Otx2
